Transcription factor: MEOX1 (mesenchyme homeobox 1)
Species: Homo sapiens
Database: ChEA3 tissue library, pancreas
Content: genes co-expressed with the factor in samples of this tissue

Co-expressed genes (300):
ARHGAP30, BPI, ARHGDIB, RAC2, FCHSD2, GPSM3, CEACAM3, SAMHD1, VAV1, PLEKHA2, PIK3CG, AL034550.1, C11orf21, EPSTI1, AIF1L, PSMB8, STK4, TMEM71, JDP2, HCLS1, FLI1, SYTL3, DUXAP2, STK10, ZNF185,
PPP1R18, CFP, STS, RP11-281P11.1, TRIM40, AL078584.1, CX3CR1, NCF2, EVI2B, APOL3, LGALS9B, COTL1, EVI2A, ICAM3, TRAT1, NMI, SELL, PLEK, RBL1, RAB8A, GBP5, LCP2, FYB1, TBX21, TXK,
SH2D1A, TIPE2, DEF6, FGR, NKG7, GAPT, GIMAP7, TAGAP, GIMAP4, ANP32B, AC009950.1, IKZF1, CD52, IPCEF1, CD48, CYTIP, PTPRCAP, MNDA, DDX60L, RGS19, DOCK2, ARHGAP25, AIF1, IFI44L, TBC1D31,
CASP1, APBB1IP, RP11-75L1.2, STAP1, TRAF3IP3, BTK, L3MBTL3, MYO1G, STX11, SNX20, TRGV7, KLRB1, TRGC2, GNLY, CALHM6, CD247, DOCK8, IL2RB, PIP4K2A, WIPF1, CORO1A, PYHIN1, PVRIG, LCP1, BANK1,
ANO1, GIMAP2, STK17B, MOB3A, SH2D2A, RCSD1, IGHE, XXBAC-BCX360G3.2, XXBAC-BPG554J19.2, TPO, MATK, GIMAP6, RASSF2, NCF1, PRKCB, GZMB, FAM78A, BIN2, PRF1, CCDC69, S100A9, TRAC, PTPN22, IRF8, GFI1,
WAS, IL16, LINC00431, GPR65, FCRL6, NIN, HNRNPA3P6, S100A8, AC013264.1, JAML, TFEC, ANO2, SCLT1, GVINP1, SASH3, BCL2L2-PABPN1, BTLA, CST7, ING1, NCF1B, RIPOR2, GZMA, FCGR3B, IRAG2, TPM3,
GIMAP5, DOK2, SP140, SH3KBP1, SRGAP2D, TASL, SKAP1, FGFBP2, SH2D1B, CARD8, BCL11B, UBASH3A, NCR1, TUBGCP3, ADGRE1, LSP1, C1orf162, GIMAP8, ARHGEF6, LY86, MEOX2, BCL2, ABI3, C13orf42, ARHGAP15,
TCL1A, FASLG, SAMD9, TRGC1, GZMH, NINJ2, RASSF3, SLFN5, ARHGAP9, C19orf38, H3C11, TYROBP, THEMIS, PIK3R5, GAB3, CEACAM21, CD5L, NHSL2, GIMAP1, AATF, DTHD1, ZNF362, NAB1, H4C13, NFE2,
PSTPIP1, SCEL, PTPN6, MEF2C, BTNL10P, RP4-663N10.2, BARD1, PRKCQ, RASA3, NCF4, NCKAP1L, OR7E4P, P2RY10, ZNF366, TKTL1, CTB-133G6.1, FGD3, CREBBP, TNFSF8, GNGT2, DEK, CD244, CLC, CLEC12A, RAB37,
SLAMF6, SLA, PSTPIP2, GBP1, RP11-686D22.7, S100A12, CXCR2, HCK, NUP50, GMFG, TRBC1, ZEB2, DAPP1, KLF2, PLA2G3, PPP1R16B, H2BC7, FCN1, TRBC2, CD2, DTX3L, MYL4, MYO1F, NCR3, ERG,
C1orf115, H2AC8, FCGR3A, ZNF831, CD3E, MORC3, IRF4, MBNL3, SKA3, AIM2, RP11-313P13.4, NCF1C, GPR174, IL18RAP, CMTM2, CCL14, AKNA, CALB1, OR2W3, BCL2A1, AQP9, LRRK2, TAOK3, C17orf67, LYN,
IRAK3, SPIC, SAMSN1, RP11-206L10.8, MBNL1, PTPRC, CALM3, RBM38, FNBP1, PTK2B, SOWAHD, FLACC1, SSH2, CD46P1, H2AC16, MAX, LST1, JAK2, NHERF2, FPR1, LYL1, LAPTM5, LCK, NFATC3, CXCR1
